GO term: regulation of cell projection organization
Species: Caenorhabditis elegans
Database: Gene Ontology annotations
Description: Any process that modulates the frequency, rate or extent of a process involved in the formation, arrangement of constituent parts, or disassembly of cell projections.
Identifier: GO:0031344
Synonyms: regulation of cell projection organisation
Parent terms: is a regulation of cellular component organization
Regulates: regulates cell projection organization
Child terms with annotated genes: negative regulation of cell projection organization (18); positive regulation of cell projection organization (56); regulation of cell projection assembly (24); regulation of plasma membrane bounded cell projection organization (115)
Aspect: biological process
Evidence codes: IGI genetic interaction; IMP mutant phenotype

Genes annotated directly (5):
- egl-15 (Myoblast growth factor receptor egl-15;receptor protein-tyrosine kinase): involved in, IMP PMID:16495308
- let-60 (Ras protein let-60): involved in, IGI with sem-5 PMID:16495308; IMP PMID:16495308
- ptp-2 (Tyrosine-protein phosphatase non-receptor type ptp-2): involved in, IMP PMID:16495308
- sem-5 (Sex muscle abnormal protein 5): involved in, IMP PMID:16495308
- soc-2 (Leucine-rich repeat protein soc-2): involved in, IMP PMID:16495308

Further genes annotated to more specific terms (117):
pak-1, Y57G11C.1147, slt-1, ZK354.9, F25B3.4, rab-3, png-1, lin-18, fsn-1, mnr-1, tns-1, unc-3, let-756, ttx-3, glo-4, bicd-1, mlk-1, efn-4, unc-33, mnm-2, T16G12.7, nubp-1, rpm-1, mek-1, osm-3,
ida-1, Y92H12A.2, egl-20, cdkl-1, mapk-15, svh-2, mom-5, dli-1, shc-1, vhp-1, ima-3, cebp-1, hecw-1, Y47G6A.5, F52H3.6, lect-2, mak-2, ttx-1, mkk-4, C09H5.7, dlk-1, ced-10, grdn-1, unc-40, cwn-1,
pat-3, Y34B4A.4, unc-104, unc-6, itr-1, ddr-2, sup-17, let-413, hst-2, emb-9, rga-5, unc-64, F26F2.7, F54F2.7, ddr-1, dnc-1, unc-37, unc-115, gsp-3, dma-1, unc-119, pmk-3, svh-11, sax-3, unc-116,
jnk-1, unc-31, pph-1, phip-1, ndk-1, pxn-1, ets-4, max-2, twf-2, ppm-2, tpa-1, mab-20, unc-44, kin-20, gsp-4, rab-28, sqv-3, unc-53, unc-4, mig-2, nid-1, unc-5, dyf-5, egl-8, plx-2,
dhc-1, vab-1, aex-3, mig-1, efa-6, cab-1, rig-6, kpc-1, pxn-2, lin-44, zag-1, ncx-9, ebax-1, faah-1, cbp-1, goa-1, clec-38
